fructose 6-phosphate metabolic process
Rattus norvegicus, Gene Ontology annotations

The chemical reactions and pathways involving fructose 6-phosphate, also known as F6P. The D-enantiomer is an important intermediate in glycolysis, gluconeogenesis, and fructose metabolism.

Identifier: GO:0006002
Synonyms: fructose 6-phosphate metabolism
Parent terms: is a organophosphate metabolic process; is a carbohydrate derivative metabolic process
Child terms with annotated genes: mannose to fructose-6-phosphate catabolic process (1)
Aspect: biological process
Evidence codes: IBA biological aspect of ancestor; IDA direct assay; IEA electronic annotation; ISO sequence orthology; ISS sequence or structural similarity

Genes annotated directly (14):
- Gfpt1 (glutamine fructose-6-phosphate transaminase 1): involved in, IDA PMID:10898949; IBA; ISO
- Nfe2l1 (NFE2 like bZIP transcription factor 1): acts upstream of or within, ISO
- Hk2 (hexokinase 2): involved in, IDA PMID:5871820; IEA
- Pfkm (phosphofructokinase, muscle): involved in, IDA PMID:12161; IDA PMID:2931076; IDA PMID:3159721; IDA PMID:8593533; 3 more
- Pfkp (phosphofructokinase, platelet): involved in, IDA PMID:2931076; IEA; IBA
- Hk1 (hexokinase 1): involved in, IDA PMID:13211595; IDA PMID:5871820; IEA
- Gfpt2 (glutamine-fructose-6-phosphate transaminase 2): involved in, IBA; ISO
- Pfkl (phosphofructokinase, liver type): acts upstream of or within, ISO | involved in, IDA PMID:14342527; IDA PMID:156182; IDA PMID:2931076; IDA PMID:4273555; 6 more
- Taldo1 (transaldolase 1): involved in, IDA PMID:8477719
- Gck (glucokinase): involved in, IDA PMID:6477520; IDA PMID:7742312; IEA
- Hkdc1 (hexokinase domain containing 1): involved in, IEA
- Gpi (glucose-6-phosphate isomerase): involved in, IEA; ISO
- Fbp1 (fructose-bisphosphatase 1): involved in, IDA PMID:14342527; ISS; IEA; ISO
- Hk3 (hexokinase 3): involved in, IDA PMID:5871820; IEA

Further genes annotated to more specific terms (1):
- Mpi (mannose phosphate isomerase)
